Disease: SeSAME syndrome
Species: Homo sapiens
Database: DisGeNET, all sources
UMLS: C2748572
Class: Disease or Syndrome

Score 0.3 or more (1):
KCNJ10

Score below 0.1, mostly text-mined (5):
KCNJ16 KCNC4 PI4KB SLC12A3 HNF1B
